response to oxygen radical (GO:0000305)
Caenorhabditis elegans, WormEnrichr library GO Biological Process AutoRIF

Set type: genes linked to the term through PubMed papers that mention both

Genes (65):
- aak-2 (5'-AMP-activated protein kinase catalytic subunit alpha-2)
- age-1 (Phosphatidylinositol 3-kinase age-1)
- akt-1 (Serine/threonine-protein kinase akt-1)
- atf-4 (Transcription factor atf-4 homolog)
- atf-7 (Transcription factor atf-7)
- atfs-1 (Stress activated transcription factor atfs-1)
- bli-3 (Dual oxidase 1)
- brap-2 (BRCA1-associated protein homolog 2)
- C28F5.4 (pseudo)
- cat-4 (GTP cyclohydrolase 1)
- clk-1 (NADPH-dependent 3-demethoxyubiquinone 3-hydroxylase, mitochondrial)
- cps-6 (Endonuclease G, mitochondrial)
- crt-1 (Calreticulin)
- ctl-2 (Peroxisomal catalase 1)
- ctl-3 (Catalase)
- cyp-35A2 (CYtochrome P450 family)
- daf-12 (Nuclear hormone receptor HR3;Nuclear hormone receptor family member daf-12)
- daf-16 (Forkhead box protein O)
- daf-2 (Insulin-like receptor subunit beta;Protein kinase domain-containing protein;receptor protein-tyrosine kinase)
- duox-2 (NAD(P)H oxidase (H2O2-forming))
- eat-2 (Neuronal acetylcholine receptor subunit eat-2)
- eat-3 (Dynamin-like GTPase OPA1, mitochondrial)
- efk-1 (Eukaryotic elongation factor 2 kinase)
- egl-9 (Hypoxia-inducible factor prolyl hydroxylase)
- elt-3 (Transcription factor elt-3)
- fzo-1 (Transmembrane GTPase fzo-1)
- glb-5 (Globin domain-containing protein)
- glit-1 (Neuroligin-like protein glit-1)
- glod-4 (Glyoxalase 1)
- gst-14 (glutathione transferase)
- gst-4 (Glutathione S-transferase 4)
- hif-1 (Hypoxia-inducible factor 1;PAS domain-containing protein)
- hlh-30 (Helix-loop-helix protein 30)
- hsf-1 (Heat shock transcription factor hsf-1)
- hsp-16.2 (Heat shock protein hsp-16.2;SHSP domain-containing protein)
- isp-1 (Cytochrome b-c1 complex subunit Rieske, mitochondrial)
- let-23 (Receptor tyrosine-protein kinase let-23;receptor protein-tyrosine kinase)
- let-60 (Ras protein let-60)
- lin-45 (Raf homolog serine/threonine-protein kinase)
- mev-1 (Succinate dehydrogenase cytochrome b560 subunit, mitochondrial)
- miro-1 (Mitochondrial Rho GTPase 1)
- mod-5 (Transporter)
- mpk-1 (Mitogen-activated protein kinase mpk-1)
- mtl-1 (Metallothionein-1)
- myo-3 (Myosin-3)
- nmr-1 (LITAF domain-containing protein)
- nsy-1 (Mitogen-activated protein kinase kinase kinase nsy-1;mitogen-activated protein kinase kinase kinase)
- oxi-1 (Ubiquitin-protein ligase E3B)
- pld-1 (Phospholipase)
- pmk-1 (Mitogen-activated protein kinase pmk-1)
- sek-1 (Dual specificity mitogen-activated protein kinase kinase sek-1)
- ser-1 (G-protein coupled receptors family 1 profile domain-containing protein)
- sir-2.1 (NAD-dependent protein deacetylase sir-2.1)
- skn-1 (BZIP domain-containing protein;Protein skinhead-1)
- sod-1 (Superoxide dismutase)
- sod-2 (Superoxide dismutase)
- sod-3 (Superoxide dismutase)
- sod-5 (Superoxide dismutase)
- spg-7 (AFG3-like protein spg-7)
- sqst-1 (ZZ-type domain-containing protein)
- tald-1 (Transaldolase)
- tph-1 (Biopterin-dependent aromatic amino acid hydroxylase family profile domain-containing protein)
- tsp-17 (Tetraspanin-17)
- unc-49 (Gamma-aminobutyric acid receptor subunit beta;Neur_chan_memb domain-containing protein;Neurotransmitter-gated ion-channel ligand-binding domain-containing protein;Neurotransmitter-gated ion-channel transmembrane domain-containing protein;uncharacterized protein)
- wah-1 (Pyr_redox_2 domain-containing protein)
